Organism: Homo sapiens
Source: TFLink, small- and large-scale evidence

Targets (19):
- DUSP12 (dual specificity phosphatase 12)
- PTPN2 (protein tyrosine phosphatase non-receptor type 2)
- SNAPC5 (small nuclear RNA activating complex polypeptide 5)
- NEUROD1 (neuronal differentiation 1)
- RAB5IF (RAB5 interacting factor)
- VSX2 (visual system homeobox 2)
- NOL7 (nucleolar protein 7)
- DELE1 (DAP3 binding cell death enhancer 1)
- KATNBL1 (katanin regulatory subunit B1 like 1)
- TMX1 (thioredoxin related transmembrane protein 1)
- PURA (purine rich element binding protein A)
- POLK (DNA polymerase kappa)
- SUMF2 (sulfatase modifying factor 2)
- RPL36 (ribosomal protein L36)
- RBM33 (RNA binding motif protein 33)
- MAST4 (microtubule associated serine/threonine kinase family member 4)
- IRF2BP2 (interferon regulatory factor 2 binding protein 2)
- CENPU (centromere protein U)
- HEXIM1 (HEXIM P-TEFb complex subunit 1)

Transcription factor: NEUROG3 (neurogenin 3)
